Gene set: Pediatric ulcerative colitis
Species: Homo sapiens
Database: Enrichr library Rare Diseases AutoRIF ARCHS4 Predictions
Set type: genes associated with a disease
Resource: https://amp.pharm.mssm.edu/geneshot/

Genes (200):
HK3 SIGLEC1 TBXAS1 CD4 ITGAX CASP4 TFEB TGFB1 ADA2 FGR STXBP2 SIGLEC14 SPI1 IL10RA HLA-E SIGLEC9 RELB GBP2 STAT6 CLEC4E UNC93B1 TYMP IL6R DHX58 MX2
PLCB2 IRF1 TCIRG1 CTSZ WIPF1 SIRPA PLEKHO2 MYO1F WAS C3AR1 ELL MYO9B AMPD3 NADK SECTM1 FERMT3 SBNO2 LITAF BCL3 CD163 VSIR ALOX5 LCP2 AP5B1 CYBA
NFKBIE ARHGAP4 LILRB2 CFP PIK3R5 PRKCD TRIM25 MOB3A NCF1C NCF2 TNFRSF14 LILRB3 GPSM3 NCKAP1L ARRB2 MAN2B1 ELF4 RIN3 CTSH NFAM1 OGFR IRF9 IFNGR2 TLR2 PTAFR
TRAF1 ARAP1 TICAM1 CD14 ADAM8 MYO1G PPM1M VASP CASP5 TNIP1 ACSL1 LILRA6 FCGRT CHST15 CYBB NBEAL2 PILRA CXCL16 CSF2RB CYTH1 IRF5 LCP1 LRRC25 GMIP MGAT1
AQP9 IL17RA DOCK2 IL4R CTSS CD68 EHBP1L1 MPEG1 CYTH4 THEMIS2 PTPN6 LILRB1 NOD2 ANXA11 LILRB4 SLC15A3 ICAM1 TOM1 CSF1R NFKB1 GRAMD1A MSC GNAI2 TLR8 OSCAR
SH3BP1 PLAUR SMAP2 MVP TAP1 LAPTM5 VAV1 SLC7A7 SLC43A2 CDC42SE1 CCR1 PPP1R18 RNF19B PIK3AP1 EFHD2 HLA-A STK40 CSK ARHGAP45 IFI30 TYROBP ADCY7 PSAP EMILIN2 SUSD6
SQOR STX11 FCER1G ITGAM NINJ1 NPL TMBIM1 NCF1 TMEM127 NLRC5 CEBPB RPS6KA1 ARHGAP30 TNFAIP2 AOAH LGALS9 HLA-C NFKB2 ADORA2A APOBR NCF4 GRN CORO1A RHOG C5AR1
LYN NCF1B RASSF5 CCR5 TNFRSF1B CD53 HLA-B GPR84 EHD1 MYD88 PARP12 PARP10 HELZ2 ADGRE2 ZC3H12A HCLS1 SHKBP1 ARHGAP27 LSP1 SLC11A1 FMNL1 KCNQ1 ADGRE5 HCK PLBD1
